Organism: Sus scrofa
Source: Gene Ontology annotations
Aspect: biological process
Evidence codes: IEA electronic annotation

Genes annotated directly (1):
- TWIST1 (twist family bHLH transcription factor 1): involved in, IEA

GO term: cranial suture morphogenesis
The process in which any suture between cranial bones is generated and organized.
Identifier: GO:0060363
Parent terms: is a craniofacial suture morphogenesis
